Organism: Mus musculus
Source: Enrichr library MGI Mammalian Phenotype Level 4 2024
Set type: genes associated with a phenotype
Resource: http://www.informatics.jax.org/

Genes (11):
- Zc3h12a (zinc finger CCCH type containing 12A)
- Lepr (leptin receptor)
- Klk5 (kallikrein related-peptidase 5)
- Stat6 (signal transducer and activator of transcription 6)
- Bdkrb1 (bradykinin receptor, beta 1)
- Gcnt1 (glucosaminyl (N-acetyl) transferase 1, core 2)
- Serpine1 (serine (or cysteine) peptidase inhibitor, clade E, member 1)
- Tlr4 (toll-like receptor 4)
- Trpa1 (transient receptor potential cation channel, subfamily A, member 1)
- Lbp (lipopolysaccharide binding protein)
- Lep (leptin)

Gene set: Abnormal Acute Inflammation MP:0002498
